Charcot-Marie-Tooth disease type 1E
Xenopus tropicalis, Alliance of Genome Resources disease annotations

A Charcot-Marie-Tooth disease type 1 that has material basis in autosomal dominant mutation in the peripheral myelin protein-22 gene (PMP22).

Identifier: DOID:0110153
Synonyms: Charcot-Marie-Tooth disease and deafness; Charcot-Marie-Tooth disease-deafness; Charcot-Marie-Tooth disease, demyelinating type 1E; Charcot-Marie-Tooth neuropathy and deafness, autosomal dominant; CMT1E; deafness with Charcot-Marie-Tooth disease
Parent terms: is a Charcot-Marie-Tooth disease type 1; is a autosomal dominant disease; is a sensorineural hearing loss
Evidence codes: IEA electronic annotation

Associated genes (1):
- pmp22 (peripheral myelin protein 22): implicated via orthology, IEA based on PMP22 (Hsa), Pmp22 (Mmu)
